# MP_ABNORMAL_FORELIMB_JOINT_MORPHOLOGY

Organism: Mus musculus
Source: MSigDB 2026.2.Mm, Mammalian Phenotype Ontology

any structural anomaly of any limb joint that is part of a forelimb

Members (9):
Ids, Tcf7l2, Tnf, Bmpr1b, Enpp1, Col2a1, Atp11a, Gsc, Zeb1

Exact source: MP:0030807
